ATP-dependent H3-H4 histone complex chaperone activity
Homo sapiens, Gene Ontology annotations

A histone chaperone that carries a H3-H4 histone complex, driven by ATP hydrolysis.

Identifier: GO:0140665
Synonyms: H3-H4 dimer loading activity; histone H3-H4 dimer loading activity
Parent terms: is a H3-H4 histone complex chaperone activity; is a ATP-dependent histone chaperone activity
Aspect: molecular function
Evidence codes: IDA direct assay

Genes annotated directly (1):
- DAXX (death domain associated protein): enables, IDA PMID:20504901; IDA PMID:20651253
